Compounds and their targets, DGIdb
Organism: Homo sapiens

SCH-53020: BRCA1 (DTC); TARDBP (DTC)
CHRYSIN DIMETHYL ETHER: BRCA1 (DTC); TARDBP (DTC); ATAD5 (DTC)
IROFULVEN: BRCA1 (NCI); NFE2L2 (NCI); MAPK1 (NCI)
PIDNARULEX: BRCA2 (CIViC); BRCA1 (CIViC)
BAY-299: BRD1 (inhibitor; GuideToPharmacology); TAF1 (inhibitor; GuideToPharmacology)
PMID26924192-Compound-106: BRD2 (TTD)
Pyrrolo-pyrrolone derivative 1: BRD2 (TTD); BRD3 (TTD); BRD4 (TTD)
SIM1: BRD2 (inhibitor; GuideToPharmacology)
BIC1: BRD2 (inhibitor; GuideToPharmacology)
ET BROMODOMAIN INHIBITOR: BRD2 (inhibitor; GuideToPharmacology)
ME BROMODOMAIN INHIBITOR: BRD2 (inhibitor; GuideToPharmacology)
COMPOUND 38 [PMID: 24000170]: BRD2 (inhibitor; GuideToPharmacology); BRD4 (inhibitor; GuideToPharmacology); BRD3 (inhibitor; GuideToPharmacology)
COMPOUND 36 [PMID: 24000170]: BRD2 (inhibitor; GuideToPharmacology); BRD4 (inhibitor; GuideToPharmacology); BRD3 (inhibitor; GuideToPharmacology)
GW841819X: BRD2 (inhibitor; GuideToPharmacology); BRD4 (inhibitor; GuideToPharmacology); BRD3 (inhibitor; GuideToPharmacology)
MS363: BRD3 (inhibitor; GuideToPharmacology); BPTF (inhibitor; GuideToPharmacology)
L-655708: BRD4 (DTC); BRD3 (DTC); BRD2 (DTC)
PMID26924192-Compound-20: BRD4 (TTD)
PMID26924192-Compound-22: BRD4 (TTD)
INCB57643: BRD4 (TTD)
Aminocyclopentenone compound 2: BRD4 (TTD)
Aminocyclopentenone compound 4: BRD4 (TTD)
Aminocyclopentenone compound 5: BRD4 (TTD)
Aminocyclopentenone compound 6: BRD4 (TTD)
Benzothiazepine analog 10: BRD4 (TTD)
Benzothiazepine analog 12: BRD4 (TTD)
Pyrazole and thiophene derivative 3: BRD4 (TTD)
Pyrrolo-pyrrolone derivative 2: BRD4 (TTD)
Pyrrolo-pyrrolone derivative 4: BRD4 (TTD)
Pyrrolo-pyrrolone derivative 5: BRD4 (TTD)
PMID26924192-Compound-24: BRD4 (TTD)
Aminocyclopentenone compound 1: BRD4 (TTD)
Aminocyclopentenone compound 3: BRD4 (TTD)
Benzothiazepine analog 11: BRD4 (TTD)
Pyrazole and thiophene derivative 2: BRD4 (TTD)
Pyrrolo-pyrrolone derivative 3: BRD4 (TTD)
PMID26924192-Compound-23: BRD4 (TTD)
PMID26924192-Compound-31: BRD4 (TTD)
Pyrazole and thiophene derivative 1: BRD4 (TTD)
Pyrazole and thiophene derivative 4: BRD4 (TTD)
PMID26924192-Compound-21: BRD4 (TTD)
